# GO0010867 positive regulation of triglyceride biosynthetic process

Organism: Homo sapiens
Source: miEAA, miRWalk GO mature

microRNAs (43):
hsa-miR-615-3p, hsa-miR-92a-3p, hsa-miR-27a-3p, hsa-miR-19b-3p, hsa-miR-25-3p, hsa-miR-484, hsa-let-7f-5p, hsa-miR-32-5p, hsa-miR-128-3p, hsa-miR-21-5p, hsa-miR-93-3p, hsa-miR-30a-5p, hsa-miR-124-3p, hsa-miR-26b-3p, hsa-miR-335-5p, hsa-miR-192-5p, hsa-miR-215-5p, hsa-miR-223-3p, hsa-miR-1226-3p, hsa-miR-505-3p, hsa-miR-744-5p, hsa-miR-130a-3p, hsa-miR-92b-3p, hsa-miR-1229-3p, hsa-miR-130b-3p,
hsa-miR-96-5p, hsa-miR-149-5p, hsa-miR-613, hsa-miR-10a-5p, hsa-miR-155-5p, hsa-miR-26b-5p, hsa-miR-1-3p, hsa-miR-93-5p, hsa-miR-16-5p, hsa-let-7e-5p, hsa-miR-7-5p, hsa-miR-185-5p, hsa-miR-877-3p, hsa-let-7b-5p, hsa-miR-378a-3p, hsa-miR-324-5p, hsa-miR-101-3p, hsa-miR-17-5p
